# TG(22:1(13Z)/22:6(4Z,7Z,10Z,13Z,16Z,19Z)/20:5(5Z,8Z,11Z,14Z,17Z))

Organism: Homo sapiens
Source: Harmonizome dataset HMDB Metabolites of Enzymes
Set type: metabolite
Association: protein-metabolite associations by manual literature curation
Measurement: association by literature curation

Genes (34):
APOA1 APOA4 APOA5 APOB APOC3 APOE CD36 CEL CES1 CETP CPT1A CPT1B CPT2 DGAT1 DGAT2 LIPA LIPC LIPE LIPF LIPG LPL MGLL MOGAT1 MOGAT2 MOGAT3
MTTP P4HB PLB1 PNLIP PNLIPRP1 PNLIPRP2 PNPLA3 PNPLA4 SLC27A1

Link: http://www.hmdb.ca/metabolites/HMDB51897
